Organism: Danio rerio
Source: Gene Ontology annotations
Aspect: biological process
Evidence codes: IBA biological aspect of ancestor; ISS sequence or structural similarity

Genes annotated directly (4):
- dab2 (DAB adaptor protein 2): involved in, IBA
- flot1a (flotillin 1a): involved in, IBA
- gpc3 (glypican 3): involved in, ISS
- si:ch211-204c21.1 (si:ch211-204c21.1): involved in, IBA

Further genes annotated to more specific terms (4):
- bicd1a (BICD cargo adaptor 1a)
- vtg2 (vitellogenin 2)
- hspa8 (heat shock protein 8)
- hip1 (huntingtin interacting protein 1)

GO term: positive regulation of endocytosis
Any process that activates or increases the frequency, rate or extent of endocytosis.
Identifier: GO:0045807
Synonyms: up regulation of endocytosis; up-regulation of endocytosis; upregulation of endocytosis
Parent terms: is a regulation of endocytosis; is a positive regulation of transport; is a positive regulation of cellular component organization
Regulates: positively regulates endocytosis
Child terms with annotated genes: positive regulation of receptor-mediated endocytosis (3); positive regulation of phagocytosis (1)
